Organism: Homo sapiens
Source: miEAA, miRTarBase mature

microRNAs (23):
- hsa-let-7a-5p
- hsa-let-7b-5p
- hsa-let-7c-5p
- hsa-let-7d-5p
- hsa-let-7e-5p
- hsa-let-7f-5p
- hsa-let-7g-5p
- hsa-let-7i-5p
- hsa-miR-128-1-5p
- hsa-miR-128-2-5p
- hsa-miR-3180
- hsa-miR-3180-3p
- hsa-miR-3196
- hsa-miR-4458
- hsa-miR-4500
- hsa-miR-4731-5p
- hsa-miR-4781-5p
- hsa-miR-5589-5p
- hsa-miR-6090
- hsa-miR-6781-5p
- hsa-miR-6799-5p
- hsa-miR-6816-5p
- hsa-miR-98-5p

microRNA set: FAM43A
